Disease: syndactyly
Species: Mus musculus
Database: Alliance of Genome Resources disease annotations
Description: A synostosis that results in the fusion of two or more digits.
Identifier: DOID:11193
Synonyms: polysyndactyly; symphalangism; symphalangy; syndactylia; syndactylias; webbing of digits
Parent terms: is a synostosis; is a Congenital Limb Deformities
Child terms with annotated genes: brachydactyly-syndactyly syndrome (1); tarsal-carpal coalition syndrome (1); popliteal pterygium syndrome (3); Timothy syndrome (4); synpolydactyly (1); sclerosteosis (2); oculodentodigital dysplasia (1); cleft lip-palate-ectodermal dysplasia syndrome (1); periventricular nodular heterotopia 7 (1); orofacial cleft 7 (1); LADD syndrome (3); Fraser syndrome (4); Cenani-Lenz syndactyly syndrome (1); congenital heart defects, hamartomas of tongue, and polysyndactyly (1); syndactyly type 8 (1); syndactyly type 1 (1); syndactyly type 3 (1); syndactyly type 4 (2); syndactyly type 5 (1); syndactyly-telecanthus-anogenital and renal malformations syndrome (1); Filippi syndrome (1); acrocephalosyndactylia (7)
Evidence codes: IEA electronic annotation; TAS traceable author statement

Associated genes (6):
- Nog (noggin): implicated via orthology, IEA based on NOG (Hsa)
- Gli3 (GLI-Kruppel family member GLI3): implicated via orthology, IEA based on GLI3 (Hsa)
- Smo (smoothened, frizzled class receptor): implicated via orthology, IEA based on SMO (Hsa)
- Bhlha9 (basic helix-loop-helix family, member a9): implicated via orthology, IEA based on BHLHA9 (Hsa)
- b2b1594Clo: implicated, TAS (b2b1594Clo)
- Irf6 (interferon regulatory factor 6): implicated via orthology, IEA based on IRF6 (Hsa)

Further genes annotated to more specific terms (31):
Cacna1c Lrp4 Fgfr2 Sost Nectin1 Wdpcp Twist2 Ripk4 Megf8 Frem2 Frem1 Fras1 Cacna1f Fgfr1 Grip1 Rab23 Fgfr3 Twist1 Hoxd13 Cacna1s Shh Cacna1d Ccnq Gja1 Fgf16
Chuk Nedd4l Ckap2l Ihh Lmbr1 Fgf10
